# Antigen-presenting cells (APC), Multiple tissues

Organism: Mus musculus
Source: singleCellBase
Tissue: Multiple tissues

Markers, PMID 32949498 (3):
Cd74, Fcer1g, Psap

Papers: Generation of a p16 Reporter Mouse and Its Use to Characterize and Target p16 high Cells In Vivo
